# positive regulation of humoral immune response

Organism: Homo sapiens
Source: Gene Ontology annotations
Aspect: biological process
Evidence codes: IDA direct assay; IEA electronic annotation; ISS sequence or structural similarity; TAS traceable author statement

Any process that activates or increases the frequency, rate, or extent of a humoral immune response.

Genes annotated directly (4):
- ZP3 (zona pellucida glycoprotein 3): involved in, IDA PMID:19004505
- CCR7 (C-C motif chemokine receptor 7): involved in, ISS; IEA
- FCGR2B (Fc gamma receptor IIb): involved in, TAS PMID:26683154
- ZP4 (zona pellucida glycoprotein 4): involved in, IDA PMID:19004505

Further genes annotated to more specific terms (17):
- ACOD1 (aconitate decarboxylase 1)
- C3 (complement C3)
- CAMP (cathelicidin antimicrobial peptide)
- CFHR1 (complement factor H related 1)
- CFHR2 (complement factor H related 2)
- CFHR5 (complement factor H related 5)
- CFP (complement factor properdin)
- CR1 (complement C3b/C4b receptor 1 (Knops blood group))
- IL17A (interleukin 17A)
- IL17F (interleukin 17F)
- IL1B (interleukin 1 beta)
- KLK3 (kallikrein related peptidase 3)
- MIR520B (microRNA 520b)
- MIR520E (microRNA 520e)
- PGC (progastricsin)
- PHB1 (prohibitin 1)
- TREM2 (triggering receptor expressed on myeloid cells 2)

Identifier: GO:0002922
Synonyms: up regulation of humoral immune response; up-regulation of humoral immune response; upregulation of humoral immune response
Parent terms: is a regulation of humoral immune response; is a positive regulation of immune response
Regulates: positively regulates humoral immune response
Child terms with annotated genes: positive regulation of antimicrobial humoral response (6); positive regulation of humoral immune response mediated by circulating immunoglobulin (1); positive regulation of complement activation (11)
